Curated Gene Ontology annotations of one organism
Evidence codes: IDA direct assay; ISS sequence or structural similarity

daunorubicin biosynthetic process (biological process, GO:1901771)
- doxA (Cytochrome P-450 monooxygenase DoxA): involved in, IDA PMID:5365804
- dnrF (Aklavinone 12-hydroxylase DnrF): involved in, IDA PMID:7961477

doxorubicin metabolic process (biological process, GO:0044598)
- doxA: involved in, IDA PMID:5365804
- dnrF: involved in, IDA PMID:7961477

melanin biosynthetic process (biological process, GO:0042438)
- rppA (1,3,6,8-tetrahydroxynaphthalene synthase): involved in, IDA PMID:18612244

FAD binding (molecular function, GO:0071949)
- dnrF: enables, ISS

acyltransferase activity, transferring groups other than amino-acyl groups (molecular function, GO:0016747)
- rppA: enables, IDA PMID:18612244

glucokinase activity (molecular function, GO:0004340)
- glk (Glucokinase): enables, IDA PMID:24687748

oxidoreductase activity, acting on paired donors, with incorporation or reduction of molecular oxygen, NAD(P)H as one donor, and incorporation of one atom of oxygen (molecular function, GO:0016709)
- doxA: enables, IDA PMID:5365804
- dnrF: enables, IDA PMID:7961477

Organism: Streptomyces peucetius subsp. caesius
